microRNA set: HRH2
Species: Homo sapiens
Database: miEAA, miRTarBase mature

microRNAs (19):
- hsa-miR-3126-5p
- hsa-miR-335-5p
- hsa-miR-3940-3p
- hsa-miR-4476
- hsa-miR-4510
- hsa-miR-4710
- hsa-miR-4783-3p
- hsa-miR-5697
- hsa-miR-6127
- hsa-miR-6129
- hsa-miR-6130
- hsa-miR-6133
- hsa-miR-671-5p
- hsa-miR-6834-5p
- hsa-miR-6875-5p
- hsa-miR-6876-5p
- hsa-miR-7-5p
- hsa-miR-8065
- hsa-miR-9500
